# malonyl-CoA biosynthetic process

Organism: Arabidopsis thaliana
Source: Gene Ontology annotations
Aspect: biological process
Evidence codes: IBA biological aspect of ancestor; IEA electronic annotation

The chemical reactions and pathways resulting in the formation of malonyl-CoA, the S-malonyl derivative of coenzyme A.

Genes annotated directly (1):
- CAC3 (acetyl Co-enzyme a carboxylase carboxyltransferase alpha subunit): involved in, IBA; IEA

Genes annotated directly: involved in, IEA (4):
ACC1, ACC2, accD, CAC2

Identifier: GO:2001295
Synonyms: malonyl-CoA anabolism; malonyl-CoA biosynthesis; malonyl-CoA formation; malonyl-CoA synthesis
Parent terms: is a acyl-CoA biosynthetic process; is a malonyl-CoA metabolic process
